Organism: Homo sapiens
Source: miEAA, NPInter precursor

microRNAs (2):
- hsa-mir-6838
- hsa-mir-107

microRNA set: NMT1
